Organism: Homo sapiens
Source: Harmonizome dataset HMDB Metabolites of Enzymes
Set type: metabolite
Association: protein-metabolite associations by manual literature curation
Measurement: association by literature curation

Genes (68):
- A4GALT (alpha 1,4-galactosyltransferase (P1PK blood group))
- ABCA7 (ATP binding cassette subfamily A member 7)
- ACER1 (alkaline ceramidase 1)
- ACER2 (alkaline ceramidase 2)
- ARSA (arylsulfatase A)
- ARSD (arylsulfatase D)
- ARSL (arylsulfatase L)
- ASAH1 (N-acylsphingosine amidohydrolase 1)
- ASAH2 (N-acylsphingosine amidohydrolase 2)
- ASAH2B (N-acylsphingosine amidohydrolase 2B)
- B3GALT5 (beta-1,3-galactosyltransferase 5)
- B3GNT5 (UDP-GlcNAc:betaGal beta-1,3-N-acetylglucosaminyltransferase 5)
- B4GALT6 (beta-1,4-galactosyltransferase 6)
- CD1A (CD1a molecule)
- CD1B (CD1b molecule)
- CD1C (CD1c molecule)
- CD1D (CD1d molecule)
- CD1E (CD1e molecule)
- CERS1 (ceramide synthase 1)
- CERS5 (ceramide synthase 5)
- CERT1 (ceramide transporter 1)
- CPTP (ceramide-1-phosphate transfer protein)
- ENPP7 (ectonucleotide pyrophosphatase/phosphodiesterase 7)
- GAL3ST1 (galactose-3-O-sulfotransferase 1)
- GALC (galactosylceramidase)
- GBA1 (glucosylceramidase beta 1)
- GBA2 (glucosylceramidase beta 2)
- GBGT1 (globoside alpha-1,3-N-acetylgalactosaminyltransferase 1 (FORS blood group))
- GLA (galactosidase alpha)
- GLTP (glycolipid transfer protein)
- GLTPD2 (glycolipid transfer protein domain containing 2)
- GM2A (ganglioside GM2 activator)
- GPAA1 (glycosylphosphatidylinositol anchor attachment 1)
- KLRB1 (killer cell lectin like receptor B1)
- LBP (lipopolysaccharide binding protein)
- NEU1 (neuraminidase 1)
- NEU2 (neuraminidase 2)
- NEU4 (neuraminidase 4)
- NPC2 (NPC intracellular cholesterol transporter 2)
- PIGA (phosphatidylinositol glycan anchor biosynthesis class A)
- PIGB (phosphatidylinositol glycan anchor biosynthesis class B)
- PIGC (phosphatidylinositol glycan anchor biosynthesis class C)
- PIGF (phosphatidylinositol glycan anchor biosynthesis class F)
- PIGG (phosphatidylinositol glycan anchor biosynthesis class G (EMM blood group))
- PIGH (phosphatidylinositol glycan anchor biosynthesis class H)
- PIGK (phosphatidylinositol glycan anchor biosynthesis class K)
- PIGL (phosphatidylinositol glycan anchor biosynthesis class L)
- PIGM (phosphatidylinositol glycan anchor biosynthesis class M)
- PIGN (phosphatidylinositol glycan anchor biosynthesis class N)
- PIGO (phosphatidylinositol glycan anchor biosynthesis class O)
- PIGP (phosphatidylinositol glycan anchor biosynthesis class P)
- PIGQ (phosphatidylinositol glycan anchor biosynthesis class Q)
- PIGS (phosphatidylinositol glycan anchor biosynthesis class S)
- PIGT (phosphatidylinositol glycan anchor biosynthesis class T)
- PIGU (phosphatidylinositol glycan anchor biosynthesis class U)
- PIGV (phosphatidylinositol glycan anchor biosynthesis class V)
- PIGW (phosphatidylinositol glycan anchor biosynthesis class W)
- PIGX (phosphatidylinositol glycan anchor biosynthesis class X)
- PIGY (phosphatidylinositol glycan anchor biosynthesis class Y)
- PIGZ (phosphatidylinositol glycan anchor biosynthesis class Z (Gwada blood group))
- PLEKHA8 (pleckstrin homology domain containing A8)
- PLEKHA8P1 (pleckstrin homology domain containing A8 pseudogene 1)
- SMPD1 (sphingomyelin phosphodiesterase 1)
- SMPD2 (sphingomyelin phosphodiesterase 2)
- SMPD3 (sphingomyelin phosphodiesterase 3)
- SMPD4 (sphingomyelin phosphodiesterase 4)
- UGCG (UDP-glucose ceramide glucosyltransferase)
- UGT8 (UDP glycosyltransferase 8)

Gene list: Galactosylceramide (d18:1/20:0)
Link: http://www.hmdb.ca/metabolites/HMDB10710
